GO term: thyrotropin-releasing hormone activity
Species: Homo sapiens
Database: Gene Ontology annotations
Description: The action characteristic of thyrotropin-releasing hormone (TRH), a hormone released by the mammalian hypothalamus into the hypophyseal-portal circulation in response to neural and/or chemical stimuli. Upon receptor binding, TRH increases the secretion of thyroid-stimulating hormone by the anterior pituitary.
Identifier: GO:0008437
Synonyms: thyrotropin releasing hormone activity; TRH activity
Parent terms: is a hormone activity
Aspect: molecular function
Evidence codes: IBA biological aspect of ancestor; IEA electronic annotation; TAS traceable author statement

Genes annotated directly (1):
- TRH (thyrotropin releasing hormone): enables, TAS PMID:2126343; IEA; IBA
